RIPK2 (receptor interacting serine/threonine kinase 2)
Homo sapiens, KEA3, ARCHS4.coexp library

Content: genes co-expressed with the kinase across public RNA-seq samples

Co-expressed genes (300):
ABI1, ABTB2, ACOD1, ACTR3, ADA, ADGRE2, ADM, ADORA2A, AIF1, AMPD3, ANXA1, ANXA5, AQP9, ARFGAP3, ARL8B, ARPC5, ATF3, ATP6V0B, ATP6V0E1, ATP6V1B2, ATP6V1F, BANP, BCL2A1, BCL3, BID,
CAPG, CASP1, CASP4, CASP5, CCL2, CCL20, CCL3, CCL3L1, CCL3L3, CCR1, CCR5, CCRL2, CD274, CD300C, CD40, CD44, CD48, CD53, CD58, CD68, CD80, CD83, CD86, CDC42EP2, CDKN1A,
CEBPB, CHMP1B, CLCF1, CLDN1, CLEC12A, CLEC4D, CLEC4E, CMPK2, CMTM6, COMMD5, COQ10B, CREG1, CRLF2, CSF3, CSRNP1, CTSL, CXCL16, CXCL2, CXCL3, CXCL8, DHX58, DNAJB9, DRAM1, DUSP10, DUSP5,
EBI3, EFCAB9, EHD1, EIF1, ELF1, EMILIN2, EMP3, EREG, ETS2, FCAR, FCER1G, FOSL2, FRMD7, FTH1, G0S2, GAPDHP14, GBP1, GK, GLA, GLIPR1, GNA15, GPR132, GPR84, GSTO1, HCAR2,
HCAR3, HCK, HLA-DMA, HLA-DPA1, HLA-DPB1, HLA-DQB1, HLA-DRA, HLA-DRB1, HLA-DRB4, HLX, ICAM1, ID2, IDO1, IER3, IFI30, IFI35, IFIH1, IFIT3, IFNGR2, IGHV3OR16-6, IGSF6, IL10, IL10RA, IL15RA, IL1A,
IL1B, IL1RN, IL27, IL36G, IL3RA, IL4I1, IL6, IL7, IRAK2, IRAK3, ISG20, KLF10, KLF6, KMO, KYNU, LACTB, LAIR1, LAP3, LAPTM5, LCP2, LGALS3, LGALS9, LHFPL2, LILRA3, LILRB1,
LILRB2, LILRB4, LIPN, LITAF, LY86, LY96, LYN, MAP2K3, MAP3K8, MCOLN2, METRNL, MFSD2A, MGAT1, MMP19, MS4A4A, MS4A7, MSC, MTF1, MYL12B, NAMPT, NAMPTP1, NANS, NBN, NEURL3, NFKB2,
NFKBIA, NFKBIE, NFKBIZ, NINJ1, NIPAL4, NLRP3, NMI, NOD2, NR3C1, NRIP3, NSMAF, NUMB, OASL, OSER1, OSGIN1, OSGIN2, OSM, P2RX4, PAICSP1, PCNPP3, PELI1, PFKFB3, PIK3AP1, PIK3R5, PILRA,
PIM3, PLAUR, PLEK, PLEKHB2, PLEKHF2, PLK3, PLSCR1, PMAIP1, PNP, PNRC1, PPIF, PPP1R15A, PPP1R15B, PRELID2P1, PSEN1, PSMA6, PSTPIP2, PTGS2, PTPN1, PTPRE, RAB20, RAP1B, RCBTB2P1, RELB, RIT1,
RNF114, RNF13, RNF144B, RNF19B, RP2, RPL7P18, RPS27P16, RPSAP50, RSAD2, S100A11, SAMSN1, SDCBP, SERPINB1, SERPINB2, SERPINB8, SERTAD1, SFR1, SIGLEC9, SLAMF7, SLAMF9, SLC15A3, SLC22A1, SLC2A6, SLC31A2, SLC39A8,
SLC43A3, SLC7A11, SLC7A7, SMIM3, SNX10, SNX9, SOCS3, SOD2, SPHK1, SPSB1, SQOR, SRGN, STX11, TALDO1, TBXAS1, TFEC, TGIF1, TICAM1, TLR2, TLR4, TM4SF19, TM4SF19-DYNLT2B, TMEM106A, TNF, TNFAIP2,
TNFAIP3, TNFAIP6, TNFAIP8, TNFRSF1B, TNIP1, TNIP3, TOM1, TPRA1, TRAF1, TREM1, TRGV6, TSLP, TXN, TYROBP, UBE2D3, UBE2FP1, UPP1, USP12, USP18, VAMP8, ZC3H12A, ZFAND2A, ZNF267, ZNF622, ZPR1P1
